abnormal ocular surface morphology
Mus musculus, Mouse Genome Informatics, Mammalian Phenotype annotations of single-gene genotypes

any structural anomaly of the integrated unit (of the eye) that consists of the conjunctiva, the corneal surface, and the ocular mucosal adnexa including the lid margins and the meibomian gland openings, the lacrimal glands and the lacrimal drainage system, all which are critical to maintain ocular surface integrity and provide protection from external antigens and pathogenic microorganisms

Identifier: MP:0013754
Synonyms: abnormal eye surface morphology; abnormal eye surface region morphology; abnormal ocular surface region morphology
Parent terms: is a abnormal eye morphology
Child terms with annotated genes: abnormal conjunctiva morphology (12); abnormal cornea epithelium morphology (43); abnormal lacrimal apparatus morphology (23); abnormal tear film morphology (3)

Genes whose perturbation gives this phenotype (1):
- Dkk2 (dickkopf WNT signaling pathway inhibitor 2): Dkk2<tm1Lmgd>/Dkk2<tm1Lmgd> PMID:16672341

Further genes annotated to more specific terms (68):
- Abcb5 (ATP-binding cassette, sub-family B member 5)
- Ace2 (angiotensin converting enzyme 2)
- Adam17 (a disintegrin and metallopeptidase domain 17)
- Adcyap1 (adenylate cyclase activating polypeptide 1)
- Aldh1a3 (aldehyde dehydrogenase family 1, subfamily A3)
- Aqp5 (aquaporin 5)
- Arsb (arylsulfatase B)
- Ash1l (ASH1 like histone lysine methyltransferase)
- Awat1 (acyl-CoA wax alcohol acyltransferase 1)
- Awat2 (acyl-CoA wax alcohol acyltransferase 2)
- Bld (blind)
- Bmal1 (basic helix-loop-helix ARNT like 1)
- Bnc1 (basonuclin zinc finger protein 1)
- Ccl21a (C-C motif chemokine ligand 21 (serine))
- Ccr7 (C-C motif chemokine receptor 7)
- Cd36 (CD36 molecule)
- Cftr (CF transmembrane conductance regulator)
- Chuk (conserved helix-loop-helix ubiquitous kinase)
- Col18a1 (collagen, type XVIII, alpha 1)
- Col8a2 (collagen, type VIII, alpha 2)
- Ctnnb1 (catenin beta 1)
- Dstn (destrin)
- E2f1 (E2F transcription factor 1)
- Eda (ectodysplasin-A)
- Far2 (fatty acyl CoA reductase 2)
- Fas (Fas cell surface death receptor)
- Fgf10 (fibroblast growth factor 10)
- Fgfr2 (fibroblast growth factor receptor 2)
- Fign (fidgetin)
- Foxc1 (forkhead box C1)
- Foxe3 (forkhead box E3)
- Frem1 (Fras1 related extracellular matrix protein 1)
- Grip1 (glutamate receptor interacting protein 1)
- Gsdma3 (gasdermin A3)
- Id3 (inhibitor of DNA binding 3)
- Inhbb (inhibin beta-B)
- Kat6b (K(lysine) acetyltransferase 6B)
- Klhl20 (kelch-like 20)
- Krt12 (keratin 12)
- Krt14 (keratin 14)
- Krt4 (keratin 4)
- Lgr4 (leucine-rich repeat-containing G protein-coupled receptor 4)
- Limk2 (LIM domain kinase 2)
- Msx2 (msh homeobox 2)
- Muc5ac (mucin 5, subtypes A and C, tracheobronchial/gastric)
- Ncdn (neurochondrin)
- Ndst1 (N-deacetylase/N-sulfotransferase (heparan glucosaminyl) 1)
- Nfkbiz (nuclear factor of kappa light polypeptide gene enhancer in B cells inhibitor, zeta)
- Nrtn (neurturin)
- Otx1 (orthodenticle homeobox 1)
- Pax6 (paired box 6)
- Pitx2 (paired-like homeodomain transcription factor 2)
- Pitx3 (paired-like homeodomain transcription factor 3)
- Plg (plasminogen)
- Pltp (phospholipid transfer protein)
- Ppip5k2 (diphosphoinositol pentakisphosphate kinase 2)
- Prlr (prolactin receptor)
- Pxdn (peroxidasin)
- Sirt1 (sirtuin 1)
- Six1 (sine oculis-related homeobox 1)
- Slc4a11 (solute carrier family 4, sodium bicarbonate transporter-like, member 11)
- Snai2 (snail family zinc finger 2)
- Sod1 (superoxide dismutase 1, soluble)
- Spns2 (SPNS lysolipid transporter 2, sphingosine-1-phosphate)
- Thbs1 (thrombospondin 1)
- Trp63 (transformation related protein 63)
- Vsx2 (visual system homeobox 2)
- Zeb1 (zinc finger E-box binding homeobox 1)
